Organism: Homo sapiens
Source: miEAA, NPInter mature

microRNAs (1):
- hsa-miR-106a-3p

microRNA set: RP11-228B15.4
